Organism: Drosophila melanogaster
Source: FlyEnrichr library GO Biological Process GeneRIF Predicted zscore
Set type: genes predicted for the term from their co-expression with genes already linked to it

Genes (13):
- ADD1 (ADD domain-containing protein 1)
- chm (chameau)
- DCP2 (Decapping protein 2)
- DIP2 (DISCO Interacting Protein 2)
- disp (dispatched)
- Girdin (girdin)
- kug (kugelei)
- Nipped-A (Nipped-A)
- PDZ-GEF (PDZ domain-containing guanine nucleotide exchange factor)
- PlexA (Plexin A)
- Ptp69D (Protein tyrosine phosphatase 69D)
- sl (small wing)
- sstn (stepping stone)

Set: regulation of microtubule cytoskeleton organization (GO:0070507)
